GO term: regulation of epithelial cell proliferation
Species: Macaca mulatta
Database: Gene Ontology annotations
Description: Any process that modulates the frequency, rate or extent of epithelial cell proliferation.
Identifier: GO:0050678
Parent terms: is a regulation of cell population proliferation
Regulates: regulates epithelial cell proliferation
Child terms with annotated genes: regulation of endothelial cell proliferation (86); regulation of keratinocyte proliferation (22); regulation of mammary gland epithelial cell proliferation (9); regulation of urothelial cell proliferation (1); positive regulation of epithelial cell proliferation (104); negative regulation of epithelial cell proliferation (67); regulation of epithelial cell proliferation involved in prostate gland development (1); regulation of type B pancreatic cell proliferation (3); regulation of synoviocyte proliferation (1); regulation of sebum secreting cell proliferation (1); regulation of cholangiocyte proliferation (1); regulation of hepatocyte proliferation (4); regulation of epithelial cell proliferation involved in lung morphogenesis (2); regulation of lens epithelial cell proliferation (2)
Aspect: biological process
Evidence codes: IEA electronic annotation

Genes annotated directly: involved in, IEA (6):
- FGFR2 (fibroblast growth factor receptor 2)
- PRKDC (protein kinase, DNA-activated, catalytic subunit)
- SIX1 (SIX homeobox 1)
- SIX4 (SIX homeobox 4)
- TNF (tumor necrosis factor)
- UHRF1 (ubiquitin like with PHD and ring finger domains 1)

Further genes annotated to more specific terms (177):
SYNJ2BP, NGFR, FGF7, NRP1, F3, GRN, CCL11, SPARC, SCAND3, MYC, PPP1R16B, SNAI2, JCAD, CDC42, ERBB2, IGF1, STAT5A, EGR3, BMP4, GDF5, KLF9, CAV2, MMRN2, CDH3, OVOL3,
GDF2, GATA3, A0A5F7ZAL9, ROBO1, FOXE3, BMP5, SCG2, C5AR1, GATA6, HMOX1, TEK, KIR2DS4, SULF1, BRCA2, MYDGF, PDGFB, GATA2, ZNF304, ERBB4, APOH, B2M, PTPRM, MCC, CCL26, STAT1,
NRAS, AGTR1, DAB2IP, FGFR1, ZFP36L1, CDH13, ZFP36, MTSS1, ITGA4, AIMP1, EPGN, PRKD1, VEGFA, CCR3, SFRP2, BMP6, PRKD2, FGFBP1, PEX2, RREB1, TCF7L2, PTPRK, TNMD, EGFR, DLL4,
SLC39A9, ERBB3, DUSP10, RTN4, KDR, ATP5IF1, NR4A1, LACRT, EXTL3, PDCD10, WNT7A, HTR2B, SGPP2, TGM1, MAGED1, OVOL2, DSC1, TMIGD1, NKX3-1, EGF, ACVRL1, ECM1, PIK3CD, ATP5F1A, VASH1,
TGFA, ATOH8, SOX9, NR1D1, HRAS, WNT5A, SIRT6, BAD, CLDN1, CNMD, SRSF6, NOTCH2, NODAL, PLCG1, AKT3, FLT1, FZD7, MDK, SFRP1, TGFBR1, LEP, NUS1, IL10, PKHD1, MEF2C,
TINF2, MED1, KRIT1, CDC73, EMC10, YAP1, PAX2, LOC716890, SOX11, KRT4, HMGB2, AQP11, TGFB2, VDR, MMP12, CDK6, NFIB, AKT1, GPX1, PTN, NR4A3, ZNF703, ODAM, ITGB3, IL26,
CDKN1C, TNFAIP3, PTPRN, OSR1, FLT4, ADAM17, THBS4, CAV1, SP1, LOC709988, RUNX3, HPN, THBS1, PRKCA, STXBP4, APLNR, NRP2, TGFB1, SAAL1, APOE, RGCC, ALOX5, FGF10, SIRT1, PDPK1,
DEAF1, ANG
